microRNA set: Il5ra
Species: Mus musculus
Database: miEAA, miRTarBase mature

microRNAs (21):
- mmu-miR-25-3p
- mmu-miR-669i
- mmu-miR-3064-5p
- mmu-miR-5101
- mmu-miR-381-3p
- mmu-miR-669j
- mmu-miR-153-3p
- mmu-miR-367-3p
- mmu-miR-539-3p
- mmu-miR-149-5p
- mmu-miR-3085-3p
- mmu-miR-3470a
- mmu-miR-448-3p
- mmu-miR-32-5p
- mmu-miR-1896
- mmu-miR-3087-3p
- mmu-miR-363-3p
- mmu-miR-669f-3p
- mmu-miR-1958
- mmu-miR-92a-3p
- mmu-miR-92b-3p
